# pyrimidine nucleobase transmembrane transport

Organism: Escherichia coli K-12
Source: Gene Ontology annotations
Aspect: biological process
Evidence codes: IDA direct assay

The process in which pyrimidine is transported across a membrane.

Genes annotated directly (1):
- rutG (pyrimidine:H(+) symporter): acts upstream of or within, IDA PMID:29437264

Further genes annotated to more specific terms (1):
uraA

Identifier: GO:1904082
Parent terms: is a pyrimidine nucleobase transport; is a pyrimidine-containing compound transmembrane transport
Child terms with annotated genes: uracil transmembrane transport (2)
